SNU-475
Homo sapiens, Harmonizome dataset COSMIC Cell Line Gene CNV Profiles

Set type: cell line
Association: gene-cell line associations by copy number variation of gene across cell lines
Measurement: copy number variation by microarray

High copy number (37):
- RAD9A (RAD9 checkpoint clamp component A)
- TBC1D10C (TBC1 domain family member 10C)
- SSH3 (slingshot protein phosphatase 3)
- POLD4 (DNA polymerase delta 4, accessory subunit)
- GRK2 (G protein-coupled receptor kinase 2)
- LOC100130987 (uncharacterized LOC100130987)
- CLCF1 (cardiotrophin like cytokine factor 1)
- PPP1CA (protein phosphatase 1 catalytic subunit alpha)
- ANKRD13D (ankyrin repeat domain 13D)
- ALDH3B2 (aldehyde dehydrogenase 3 family member B2)
- ACY3 (aminoacylase 3)
- CORO1B (coronin 1B)
- NUDT8 (nudix hydrolase 8)
- CABP4 (calcium binding protein 4)
- AIP (AHR interacting HSP90 co-chaperone)
- PITPNM1 (phosphatidylinositol transfer protein membrane associated 1)
- CARNS1 (carnosine synthase 1)
- TBX10 (T-box transcription factor 10)
- GPR152 (G protein-coupled receptor 152)
- DOC2GP (double C2 domain gamma, pseudogene)
- CDK2AP2 (cyclin dependent kinase 2 associated protein 2)
- KDM2A (lysine demethylase 2A)
- TMEM134 (transmembrane protein 134)
- RPS6KB2 (ribosomal protein S6 kinase B2)
- PTPRCAP (protein tyrosine phosphatase receptor type C associated protein)
- CABP2 (calcium binding protein 2)
- GSTP1 (glutathione S-transferase pi 1)
- NDUFV1-DT (NDUFV1 divergent transcript)
- NDUFV1 (NADH:ubiquinone oxidoreductase core subunit V1)
- OR5J2 (olfactory receptor family 5 subfamily J member 2)
- OR8J3 (olfactory receptor family 8 subfamily J member 3)
- OR8H2 (olfactory receptor family 8 subfamily H member 2)
- OR8K5 (olfactory receptor family 8 subfamily K member 5)
- OR5AS1 (olfactory receptor family 5 subfamily AS member 1)
- OR8I2 (olfactory receptor family 8 subfamily I member 2)
- OR8H3 (olfactory receptor family 8 subfamily H member 3)
- FAM86C2P (family with sequence similarity 86 member C2, pseudogene)

Low copy number (5):
- IQSEC1 (IQ motif and Sec7 domain ArfGEF 1)
- AXIN1 (axin 1)
- AR (androgen receptor)
- TBL1X (transducin beta like 1 X-linked)
- GPR143 (G protein-coupled receptor 143)
